Organism: Homo sapiens
Source: Harmonizome dataset CTD Gene-Disease Associations
Set type: disease
Association: gene-disease associations by manual literature curation
Measurement: association by literature curation

Genes (24):
- BCL2 (BCL2 apoptosis regulator)
- CASP3 (caspase 3)
- CASP9 (caspase 9)
- AQP2 (aquaporin 2)
- SERPINE1 (serpin family E member 1)
- NOS2 (nitric oxide synthase 2)
- BAX (BCL2 associated X, apoptosis regulator)
- SOD1 (superoxide dismutase 1)
- IL1B (interleukin 1 beta)
- RELA (RELA proto-oncogene, NF-kB subunit)
- IL6 (interleukin 6)
- TNF (tumor necrosis factor)
- CLU (clusterin)
- RAB3B (RAB3B, member RAS oncogene family)
- SOD2 (superoxide dismutase 2)
- AGT (angiotensinogen)
- SLC22A1 (solute carrier family 22 member 1)
- ACTA2 (actin alpha 2, smooth muscle)
- AKT1 (AKT serine/threonine kinase 1)
- EGF (epidermal growth factor)
- BCL2L1 (BCL2 like 1)
- GSTP1 (glutathione S-transferase pi 1)
- ABCB1 (ATP binding cassette subfamily B member 1)
- SPP1 (secreted phosphoprotein 1)

Set: Kidney Cortex Necrosis
Link: http://ctdbase.org/detail.go?type=disease&acc=MESH:D007673
